Organism: Homo sapiens
Source: Human Reference Atlas ASCT+B tables
Organ: heart

Gene markers (3):
ACTA2, MYH11, TAGLN

Cell type: smooth muscle cell, heart
Located in: sinoatrial nodal artery; heart vasculature; anterior cardiac veins; left circumflex artery; atrioventicular nodal artery; coronary sinus; right coronary artery; small cardiac vein; left inferior pulmonary vein; left superior pulmonary vein; right inferior pulmonary vein; right superior pulmonary vein
